MXI1
Homo sapiens, miEAA, miRTarBase mature

microRNAs (43):
- hsa-miR-106b-5p
- hsa-miR-155-5p
- hsa-miR-17-5p
- hsa-miR-1827
- hsa-miR-192-5p
- hsa-miR-20a-5p
- hsa-miR-20b-5p
- hsa-miR-215-5p
- hsa-miR-216b-3p
- hsa-miR-219b-3p
- hsa-miR-24-3p
- hsa-miR-26b-5p
- hsa-miR-27a-5p
- hsa-miR-302f
- hsa-miR-30c-5p
- hsa-miR-335-5p
- hsa-miR-342-3p
- hsa-miR-3689d
- hsa-miR-377-5p
- hsa-miR-4537
- hsa-miR-455-3p
- hsa-miR-4722-5p
- hsa-miR-4735-5p
- hsa-miR-4768-3p
- hsa-miR-4775
- hsa-miR-493-3p
- hsa-miR-519d-3p
- hsa-miR-548g-3p
- hsa-miR-590-3p
- hsa-miR-6086
- hsa-miR-615-3p
- hsa-miR-6499-3p
- hsa-miR-6516-5p
- hsa-miR-6715b-3p
- hsa-miR-676-5p
- hsa-miR-6808-5p
- hsa-miR-6851-5p
- hsa-miR-6880-5p
- hsa-miR-6893-5p
- hsa-miR-769-3p
- hsa-miR-7847-3p
- hsa-miR-93-5p
- hsa-miR-940
